Gene list: NCIH358
Species: Homo sapiens
Database: Harmonizome dataset DepMap CRISPR Gene Dependency
Description: Lung Adenocarcinoma cell line (Cancer Dependency Map)
Link: https://depmap.org/portal/cell_line/ACH-000860
Set type: cell line
Association: gene-cell line associations by sensitivity of cell line to gene knockdown
Measurement: relative cell proliferation

Genes (304):
OXT ASCC2 SLC16A3 XAF1 GRINA TMEM179 NKX2-1 ABCD4 TRIP4 ADISSP TCEA3 CHGB CATSPERQ OR1L8 CD7 FRZB BIN3 SLC39A11 ARHGEF35 MCRIP1 KLHDC4 CCDC166 PLAAT3 GAREM2 FUT7
EGR3 RTP2 DGAT1 UTS2R DYNC2I2 SLC16A14 MTX2 ECM1 LY6H LYZL4 SV2A SMOC1 AHDC1 GCKR FAM204A AP2A1 DIRAS2 BCO1 ATP2C2 CYP1A2 TAGLN3 AP5S1 ANKRD35 UGT2A3 NPHS2
SH2D3C MTRR OR51V1 SLC16A5 IPMK PRPH FAM53A GYG1 TMEM88 ZFYVE28 ZNF322 TPK1 H1-7 GPR6 LMTK1 ADRA1A SLC30A2 ALOX15B GBX1 NRBF2 HAS1 SLC13A5 MRGPRE PDE6B OR10J5
DNAJB8 RNF157 UBE2T SLC2A10 SLC25A44 CLPB EGLN3 ANKRD9 ECEL1 HSPB7 AP3S1 HS3ST6 FSCN2 DND1 RALGAPA1 TMEM119 SCRT1 ASPSCR1 VSX2 GPR176 DGLUCY COLGALT2 CCL16 NRBP2 EXOC3L4
SLF1 MTR MAFG CAMKK2 GPR20 DCAF4L2 LDLRAD2 SPINT2 FOXJ1 CEP170B CABP4 ST3GAL1 FGFRL1 RAB40B CHRNA2 LINGO1 DRD5 EMP2 IGDCC4 PGP C1QTNF6 MIGA2 STK32B CCDC180 NMUR1
JHY HAX1 ZFP41 SOCS5 PURG SAMD7 TEPSIN PLA2G4B PF4 RNF183 DNAJC5G ITPK1 PLCG2 WDR45 CNTROB CDC25B CYP8B1 ZBTB47 EVPLL SHISA6 HTR7 KCNK9 MFSD6L SLC45A1 OCM2
CYP11A1 KAZN TBC1D16 DNAAF1 RAB42 IHH APOBEC4 RASL10B TMEM239 MAPK11 FAM163A BRPF1 TIPE2 CSDC2 HEATR4 ADH5 CYBC1 EBF2 SIPA1L3 MPO CD3D FAM43B DLEU7 ASS1 AVP
AARD CACNG5 TLK1 PAPPA2 IFT80 GPRIN3 MPIG6B CAPN5 OR51S1 KCTD9 TMEM276 ATM RRM2B MIB2 KCNA3 PTP4A3 SDK2 ZNF648 CSNK1D CHRM1 RTP5 CCDC158 FABP12 CA3 PTF1A
CYP1A1 TFAP2D PLA2G4F KCNG1 RCVRN STK25 ST6GALNAC4 TSPOAP1 COL4A1 PIMREG CPSF4L HDGF HNRNPR SLC22A9 MSLN CDC42BPB PRND PEAR1 NKAPL PCDHB7 DIRAS3 CFAP251 ALDH4A1 FBP1 NXNL1
AIPL1 GSDMD KRT79 MTNR1B AOC1 SFRP1 NEURL1B ERICH5 UBB MYH7 WSCD1 CHST5 SYNGR2 DCAF6 FGF21 KBTBD13 DPY19L2 LIN54 YPEL2 HDGFL1 TSPAN11 SYNCRIP PNMA8A BAHD1 JPH3
TGM3 TEX19 DPPA5 CDKL2 ADH4 MMACHC ALDH3A1 BPIFB3 ALPI PCDHGA7 TP53BP1 TMSB4X EEF1D FOXO3 TMEM200B ITGB4 SLC25A2 SLC25A52 PCARE LMNTD1 OR10C1 SLC25A10 FIBIN CABP1 ALG10
PSAT1 COL9A1 SLC45A4 PSKH2 HAPLN2 VTI1B PEBP1 OPRPN SLC30A3 KGD4 SLC25A20 RGS8 HSPA12B TNFRSF10D LRRIQ4 TMEM229B RPS6KA1 SCN5A KIF12 AKAP9 CFAP100 MYO15A TMEM235 UXS1 GZMH
DPP3 DISP2 PLA2G4E LRRC8A
